Organism: Homo sapiens
Source: Enrichr library Rummagene kinases
Set type: gene sets mined from supplementary tables of open-access papers
Resource: https://rummagene.com/

Genes (40):
- ARHGAP5 (Rho GTPase activating protein 5)
- CCN3 (cellular communication network factor 3)
- CELF2 (CUGBP Elav-like family member 2)
- CNN1 (calponin 1)
- COPZ2 (coat protein complex I subunit zeta 2)
- EDIL3 (EGF like and discoidin domains 3)
- EMB (embigin)
- ERRFI1 (ERBB receptor feedback inhibitor 1)
- FHL1 (four and a half LIM domains 1)
- FN1 (fibronectin 1)
- GNG11 (G protein subunit gamma 11)
- GSN (gelsolin)
- HSPB1 (heat shock protein family B (small) member 1)
- IL17B (interleukin 17B)
- ITIH4 (inter-alpha-trypsin inhibitor heavy chain 4)
- LPP (LIM domain containing preferred translocation partner in lipoma)
- LTBP1 (latent transforming growth factor beta binding protein 1)
- LTBP4 (latent transforming growth factor beta binding protein 4)
- MAOB (monoamine oxidase B)
- MAP1B (microtubule associated protein 1B)
- MATN2 (matrilin 2)
- MFAP2 (microfibril associated protein 2)
- MTUS2 (microtubule associated scaffold protein 2)
- MYBL1 (MYB proto-oncogene like 1)
- MYH10 (myosin heavy chain 10)
- NCAM1 (neural cell adhesion molecule 1)
- PCBD1 (pterin-4 alpha-carbinolamine dehydratase 1)
- PCDH7 (protocadherin 7)
- PDLIM2 (PDZ and LIM domain 2)
- PNCK (pregnancy up-regulated nonubiquitous CaM kinase)
- PRSS23 (serine protease 23)
- PTGS1 (prostaglandin-endoperoxide synthase 1)
- RGS5 (regulator of G protein signaling 5)
- SYNPO2 (synaptopodin 2)
- TCAP (titin-cap)
- TNC (tenascin C)
- TNFRSF12A (TNF receptor superfamily member 12A)
- TTLL7 (tubulin tyrosine ligase like 7)
- WWP2 (WW domain containing E3 ubiquitin protein ligase 2)
- WWTR1 (WW domain containing transcription regulator 1)

Set: PMC9662277-AD-13-6-1939-s.pdf-15-ILK ILK
Study: PMC9662277
